Organism: Mus musculus
Source: Gene Ontology annotations
Aspect: molecular function
Evidence codes: IEA electronic annotation

Genes annotated directly (2):
- Cdk5rap1 (CDK5 regulatory subunit associated protein 1): enables, IEA
- Cdkal1 (CDK5 regulatory subunit associated protein 1-like 1): enables, IEA

GO term: methylthiotransferase activity
Catalysis of the addition of a methylthioether group (-SCH3) to a nucleic acid or protein acceptor.
Identifier: GO:0035596
Synonyms: MTTase
Parent terms: is a alkylthioltransferase activity
Child terms with annotated genes: tRNA-2-methylthio-N(6)-dimethylallyladenosine(37) synthase activity (1); tRNA (N(6)-L-threonylcarbamoyladenosine(37)-C(2))-methylthiotransferase activity (1)
